Organism: Homo sapiens
Source: GenCC gene-disease validity submissions

Genes (1):
- CKAP2L (cytoskeleton associated protein 2L): moderate (autosomal dominant, Ambry Genetics); strong (autosomal recessive, Labcorp Genetics (formerly Invitae)) PMID:24260314 PMID:25439729; supportive (autosomal recessive, Orphanet) PMID:25439729; definitive (autosomal recessive, G2P) PMID:29473684 PMID:33913579

Disease: Filippi syndrome
Identifier: MONDO:0010092
